Organism: Homo sapiens
Source: Harmonizome dataset HMDB Metabolites of Enzymes
Set type: metabolite
Association: protein-metabolite associations by manual literature curation
Measurement: association by literature curation

Genes (34):
APOA1, APOA4, APOA5, APOB, APOC3, APOE, CD36, CEL, CES1, CETP, CPT1A, CPT1B, CPT2, DGAT1, DGAT2, LIPA, LIPC, LIPE, LIPF, LIPG, LPL, MGLL, MOGAT1, MOGAT2, MOGAT3,
MTTP, P4HB, PLB1, PNLIP, PNLIPRP1, PNLIPRP2, PNPLA3, PNPLA4, SLC27A1

Gene set: TG(18:3(6Z,9Z,12Z)/22:5(4Z,7Z,10Z,13Z,16Z)/22:4(7Z,10Z,13Z,16Z))
Link: http://www.hmdb.ca/metabolites/HMDB53158
